GO term: SCF complex assembly
Species: Rattus norvegicus
Database: Gene Ontology annotations
Description: The aggregation, arrangement and bonding together of a set of components to form the SKP1-Cullin/Cdc53-F-box protein ubiquitin ligase (SCF) complex.
Identifier: GO:0010265
Parent terms: is a protein-containing complex assembly
Aspect: biological process
Evidence codes: IBA biological aspect of ancestor; IEA electronic annotation; ISO sequence orthology; ISS sequence or structural similarity

Genes annotated directly (2):
- Cand1 (cullin-associated and neddylation-dissociated 1): involved in, IEA; ISS; IBA; ISO
- Cand2 (cullin-associated and neddylation-dissociated 2 (putative)): involved in, IEA; IBA
